Gene set: PMC8246774-AJT-21-2188-s004.xlsx-Suplemental Data 2 DGF Genelist-DOWN
Species: Homo sapiens
Database: Enrichr library Rummagene signatures
Study: PMC8246774
Set type: gene sets mined from supplementary tables of open-access papers
Resource: https://rummagene.com/

Labelled down (68):
- AGBL3 (AGBL carboxypeptidase 3)
- AHRR (aryl hydrocarbon receptor repressor)
- AMY1A (amylase alpha 1A)
- AMY1B (amylase alpha 1B)
- AMY1C (amylase alpha 1C)
- AMY2A (amylase alpha 2A)
- AMY2B (amylase alpha 2B)
- ANKDD1B (ankyrin repeat and death domain containing 1B)
- AUH (AU RNA binding methylglutaconyl-CoA hydratase)
- BARX2 (BARX homeobox 2)
- CALCOCO1 (calcium binding and coiled-coil domain 1)
- CAMKMT (calmodulin-lysine N-methyltransferase)
- CES4A (carboxylesterase 4A)
- CFAP90 (cilia and flagella associated protein 90)
- CPT1B (carnitine palmitoyltransferase 1B)
- CYP4F3 (cytochrome P450 family 4 subfamily F member 3)
- DDX3Y (DEAD-box helicase 3 Y-linked)
- DPY19L2 (dpy-19 like 2)
- DPY19L2P1 (DPY19L2 pseudogene 1)
- DPY19L2P2 (DPY19L2 pseudogene 2)
- HOXD3 (homeobox D3)
- IL33R (interleukin 33 receptor)
- IZUMO4 (IZUMO family member 4)
- LEKR1 (leucine, glutamate and lysine rich 1)
- LRRC2 (leucine rich repeat containing 2)
- MACROD2 (mono-ADP ribosylhydrolase 2)
- MSH4 (mutS homolog 4)
- MTFR1L (mitochondrial fission regulator 1 like)
- MTNR1A (melatonin receptor 1A)
- MYLK3 (myosin light chain kinase 3)
- NPHS2 (NPHS2 stomatin family member, podocin)
- PARVB (parvin beta)
- PAX2 (paired box 2)
- PCDHB13 (protocadherin beta 13)
- PCDHB8 (protocadherin beta 8)
- PDE11A (phosphodiesterase 11A)
- PDPN (podoplanin)
- PFKFB1 (6-phosphofructo-2-kinase/fructose-2,6-biphosphatase 1)
- PILRB (paired immunoglobin like type 2 receptor beta)
- POLR3F (RNA polymerase III subunit F)
- POU2AF3 (POU class 2 homeobox associating factor 3)
- PRR15 (proline rich 15)
- PTGER3 (prostaglandin E receptor 3)
- RAB15 (RAB15, member RAS oncogene family)
- RSRC1 (arginine and serine rich coiled-coil 1)
- SALL3 (spalt like transcription factor 3)
- SH3YL1 (SH3 and SYLF domain containing 1)
- SLC12A3 (solute carrier family 12 member 3)
- SLCO2A1 (solute carrier organic anion transporter family member 2A1)
- SLX1A (structure-specific endonuclease subunit SLX1A)
- SLX1B (structure-specific endonuclease subunit SLX1B)
- SPINK5 (serine peptidase inhibitor Kazal type 5)
- SVIP (small VCP interacting protein)
- TAL1 (TAL bHLH transcription factor 1, erythroid differentiation factor)
- TEKT2 (tektin 2)
- TENM2 (teneurin transmembrane protein 2)
- TMEM143 (transmembrane protein 143)
- TMEM178A (transmembrane protein 178A)
- TMEM220 (transmembrane protein 220)
- TNNT2 (troponin T2, cardiac type)
- TUBD1 (tubulin delta 1)
- UBXN10 (UBX domain protein 10)
- UNC13C (unc-13 homolog C)
- UTY (ubiquitously transcribed tetratricopeptide repeat containing, Y-linked)
- ZNF160 (zinc finger protein 160)
- ZNF347 (zinc finger protein 347)
- ZNF429 (zinc finger protein 429)
- ZNF665 (zinc finger protein 665)
